Organism: Homo sapiens
Source: miEAA, miRPathDB GO Biological process mature

microRNAs (122):
hsa-miR-130a-3p hsa-miR-27a-3p hsa-miR-1471 hsa-miR-183-5p hsa-miR-495-3p hsa-miR-505-5p hsa-miR-222-3p hsa-miR-128-1-5p hsa-miR-181b-5p hsa-miR-96-5p hsa-miR-203a-3p hsa-miR-30e-3p hsa-miR-1181 hsa-miR-301a-5p hsa-miR-182-5p hsa-miR-125a-5p hsa-miR-29b-3p hsa-miR-625-3p hsa-miR-663a hsa-miR-424-5p hsa-miR-127-3p hsa-miR-708-5p hsa-miR-200a-3p hsa-miR-92a-1-5p hsa-miR-200b-3p
hsa-miR-34c-5p hsa-miR-125b-1-3p hsa-miR-33b-5p hsa-miR-24-3p hsa-miR-133b hsa-miR-30c-5p hsa-miR-376c-3p hsa-miR-20b-5p hsa-miR-3175 hsa-miR-3134 hsa-miR-4278 hsa-miR-153-3p hsa-miR-92a-2-5p hsa-miR-451a hsa-miR-210-3p hsa-miR-16-5p hsa-miR-1-3p hsa-miR-100-5p hsa-miR-29c-3p hsa-miR-378a-3p hsa-miR-422a hsa-miR-20a-5p hsa-miR-5003-5p hsa-miR-19a-3p hsa-miR-9-5p
hsa-miR-181a-5p hsa-miR-205-5p hsa-miR-17-5p hsa-miR-98-5p hsa-miR-106b-5p hsa-miR-206 hsa-miR-138-5p hsa-miR-6805-5p hsa-miR-331-3p hsa-miR-125b-5p hsa-miR-133a-3p hsa-miR-3191-5p hsa-miR-124-3p hsa-let-7c-5p hsa-miR-93-5p hsa-miR-18a-5p hsa-miR-6826-5p hsa-miR-193a-3p hsa-miR-155-5p hsa-miR-184 hsa-miR-148a-3p hsa-miR-196b-3p hsa-miR-15b-5p hsa-miR-200c-3p hsa-miR-106a-5p
hsa-miR-935 hsa-miR-744-5p hsa-miR-22-3p hsa-miR-30a-5p hsa-miR-423-5p hsa-miR-497-5p hsa-miR-221-3p hsa-miR-199a-5p hsa-miR-135a-5p hsa-miR-6732-5p hsa-miR-6740-5p hsa-miR-204-5p hsa-miR-29b-1-5p hsa-miR-126-3p hsa-miR-141-3p hsa-miR-15a-5p hsa-miR-130b-3p hsa-miR-543 hsa-miR-146a-5p hsa-miR-214-3p hsa-miR-518c-3p hsa-miR-21-5p hsa-miR-429 hsa-miR-30a-3p hsa-miR-128-3p
hsa-miR-30b-5p hsa-miR-185-5p hsa-miR-1469 hsa-miR-92a-3p hsa-miR-27b-3p hsa-miR-34a-5p hsa-miR-4720-3p hsa-miR-148b-3p hsa-miR-302a-5p hsa-miR-4804-3p hsa-miR-23a-3p hsa-miR-145-5p hsa-miR-33a-5p hsa-let-7g-3p hsa-miR-223-3p hsa-miR-26a-5p hsa-miR-29a-3p hsa-miR-140-5p hsa-miR-301b-3p hsa-miR-152-3p hsa-miR-195-5p hsa-miR-218-5p

microRNA set: regulation of apoptotic process
